Organism: Homo sapiens
Source: miEAA, GO Annotations indirect mature

microRNAs (1):
hsa-miR-423-3p

microRNA set: glycine dehydrogenase (decarboxylating) activity (GO:0004375)
